Organism: Homo sapiens
Source: Harmonizome dataset GO Biological Process Annotations 2023
Set type: biological process
Association: gene-biological process associations from curated gene annotations
Measurement: association by literature curation

Genes (164):
ABCB6, ABCC1, ABCC2, ABCC4, ABCD1, ABCD4, ABCG2, AQP1, AQP8, AQP9, ARL6IP5, ARRDC1, ARRDC2, ARRDC3, ARRDC4, ARRDC5, ATP11B, CALCRL, CBLIF, CD320, CD3G, CDC50A, CDC50B, CENPF, CEP290,
CERT1, CHMP1A, CHMP1B, CHMP2A, CHMP2B, CHMP3, CMTM6, CUBN, DENND10, DENND10P1, EDN1, FLVCR1, HBA1, HBB, HIKESHI, HSP90B1, KIF3A, LMAN2L, LRP1B, LRP2, LRRC8D, MIA3, MYH9, NDC1, NRG1,
PDPN, PICK1, PPT1, RAB38, RAB7A, RACGAP1, RALBP1, RAMP1, RAMP2, RAMP3, RCAN3, RD3, RHAG, RHBG, RHCE, RHCG, RHD, RILP, RUFY1, SCAMP1, SCAMP2, SCAMP3, SCAMP4, SCAMP5, SCARB2,
SFXN5, SLC11A1, SLC12A2, SLC13A1, SLC13A3, SLC13A4, SLC13A5, SLC15A2, SLC15A3, SLC15A4, SLC16A10, SLC17A1, SLC17A3, SLC18A1, SLC18A2, SLC19A2, SLC19A3, SLC1A4, SLC1A5, SLC22A1, SLC22A12, SLC22A13, SLC22A2, SLC22A3, SLC22A4,
SLC22A5, SLC23A2, SLC25A10, SLC25A11, SLC25A29, SLC26A1, SLC26A11, SLC26A2, SLC26A4, SLC26A6, SLC26A7, SLC26A8, SLC29A1, SLC29A2, SLC29A3, SLC29A4, SLC35F3, SLC36A1, SLC36A2, SLC38A1, SLC38A2, SLC38A3, SLC38A4, SLC38A5, SLC3A1,
SLC3A2, SLC43A1, SLC43A2, SLC48A1, SLC52A1, SLC52A2, SLC52A3, SLC5A8, SLC6A12, SLC6A13, SLC6A14, SLC6A15, SLC6A18, SLC6A19, SLC6A2, SLC6A20, SLC6A3, SLC6A4, SLC6A6, SLC6A8, SLC7A1, SLC7A10, SLC7A14, SLC7A2, SLC7A3,
SLC7A4, SLC7A5, SLC7A8, SNX18, SNX33, SNX4, SNX7, TCN1, TCN2, TOM1, TXNIP, VAMP2, VPS33B, ZG16

Gene list: nitrogen compound transport
The directed movement of nitrogen-containing compounds into, out of or within a cell, or between cells, by means of some agent such as a transporter or pore. (Gene Ontology, GO_0071705)
Link: http://amigo.geneontology.org/amigo/term/GO_0071705
